Set: PMC8922755-12935 2022 2502 MOESM4 ESM.xlsx-S1-AEBP1 AEBP1
Species: Homo sapiens
Database: Enrichr library Rummagene transcription factors
Study: PMC8922755
Set type: gene sets mined from supplementary tables of open-access papers
Resource: https://rummagene.com/

Genes (94):
PRRX1, CEMIP, C1QB, ATP5PB, CAPG, POSTN, FN1, HEY1, HNRNPM, DAB2, LGALS1, RALY, COL1A1, COMP, OLFML2B, LUM, COL5A1, THY1, CRISPLD2, BGN, PDGFRB, CSE1L, DDX5, PNN, MFAP5,
LRRC15, SEPHS2, TMEM158, CBX1, COL1A2, PLAU, CTSK, NOX4, MMP11, WWTR1, COL6A3, TNFAIP6, COPZ2, LOX, RRAS2, NDUFB7, EDNRA, LAMC1, ITGBL1, HMGB2, FBN1, H2AZ1, IFI30, HNRNPDL, SNAI2,
INHBA, VCAN, SPOCK1, AMD1, TUBB6, NUAK1, TUBB, COL3A1, GNAS, COL5A2, PSMB4, HSD17B4, FAP, CCNE1, MMP2, COL6A2, LAMB1, TGFBI, TXNDC9, NID2, THBS2, PSMA2, LRRC17, GREM1, PPIC,
YBX1, CLEC4A, LOXL2, AKR1B1, CKS2, PROS1, CDH11, BAG1, COL11A1, CALD1, CCN1, CKS1B, ADAM12, UBE2V2, HNRNPU, COL10A1, ASPN, RGS4, SLC25A5
